Organism: Danio rerio
Source: Gene Ontology annotations
Aspect: biological process
Evidence codes: IBA biological aspect of ancestor

Genes annotated directly (3):
- ccnt1 (cyclin T1): involved in, IBA
- ccnk (cyclin K): involved in, IBA
- ccnt2a (cyclin T2a): involved in, IBA

Further genes annotated to more specific terms (9):
- cdk13 (cyclin dependent kinase 13)
- cdc73 (cell division cycle 73, Paf1/RNA polymerase II complex component, homolog (S. cerevisiae))
- wdr82 (WD repeat domain 82)
- supt5h (SPT5 homolog, DSIF elongation factor subunit)
- si:ch73-61d6.3 (si:ch73-61d6.3)
- gtf2f1 (general transcription factor IIF subunit 1)
- cdk12 (cyclin dependent kinase 12)
- ell2 (elongation factor for RNA polymerase II 2)
- brd4 (bromodomain containing 4)

GO term: positive regulation of DNA-templated transcription, elongation
Any process that activates or increases the frequency, rate or extent of transcription elongation, the extension of an RNA molecule after transcription initiation and promoter clearance by the addition of ribonucleotides catalyzed by a DNA-dependent RNA polymerase.
Identifier: GO:0032786
Synonyms: positive regulation of DNA-dependent transcription, elongation; positive regulation of transcription elongation, DNA-dependent
Parent terms: is a regulation of DNA-templated transcription elongation; is a positive regulation of DNA-templated transcription
Regulates: positively regulates DNA-templated transcription elongation
Child terms with annotated genes: positive regulation of transcription elongation by RNA polymerase II (9)
